Organism: Gallus gallus
Source: Gene Ontology annotations
Aspect: biological process
Evidence codes: IBA biological aspect of ancestor; IEA electronic annotation

Genes annotated directly (1):
- ENPP1 (ectonucleotide pyrophosphatase/phosphodiesterase 1): involved in, IBA; IEA

Genes annotated directly: involved in, IEA (18):
ABCC6 AK1 AK2 AK4 AMPD2 ATP1B1 ATP5B ATP5F1AW ATP5F1AZ ATP6V1A ATP6V1B2 CLPX CTNS ENPP3 HSPA8 LOC776719 MYH7 NT5E

Further genes annotated to more specific terms (48):
ADPGK ALDOA ALDOB ALDOC ATP5C1 ATP5D ATP5E ATP5G1 ATP5G2 ATP5G3 ATP5H ATP5I ATP5J ATP5J2 ATP5L ATP5O ATP5PB BPGM CKB COX11 ENO1 ENO2 ENO3 ENO4 FAM210B
GAPDH GCK GPI HK1 HK2 HK3 HKDC1 MT-ATP6 MT-ATP8 MTNAP1 NUDT2 NUDT5 PARG PARP1 PFKFB2 PFKL PFKM PFKP PGAM1 PGK2 PKLR STOML2 TPI1

GO term: ATP metabolic process
The chemical reactions and pathways involving ATP, adenosine triphosphate, a universally important coenzyme and enzyme regulator.
Identifier: GO:0046034
Synonyms: ATP metabolism
Parent terms: is a nucleoside triphosphate metabolic process; is a purine ribonucleotide metabolic process; is a purine ribonucleoside triphosphate metabolic process
Child terms with annotated genes: glycolytic process (24); ATP biosynthetic process (24); ATP generation from poly-ADP-D-ribose (3)
